Curated Gene Ontology annotations of one organism
Evidence codes: EXP inferred from experiment

extracellular region (cellular component, GO:0005576)
- mheI (Carbendazim hydrolyzing esterase): located in, EXP PMID:20228105

Organism: Nocardioides sp. SG-4G
